P03122
Homo sapiens, Harmonizome dataset Virus MINT Protein-Viral Protein Interactions

viral protein derived from Bovine papillomavirus type 1 (Virus MINT)

Set type: viral protein
Association: protein-viral protein associations from curated protein interaction studies
Measurement: association by literature curation

Genes (11):
NAP1L1, CEBPA, TAF6, TAF1, CEBPB, SMN1, GPS2, BRD4, EP300, TBP, GTF2B
